Relations of Homo sapiens ERI1 in MSigDB transcription factor motif sets, through Pathway Commons

ERI1 has its expression controlled by ELK1; PAX2.